Bicaudavirus pozzuoliense: curated Gene Ontology annotations
Source: UniProt-GOA
Evidence codes: IDA direct assay; IPI physical interaction

symbiont-mediated suppression of host transcription (biological process, GO:0039653)
- Q3V4R7 (RNAP inhibitory protein): involved in, IDA PMID:27882920

protein binding (molecular function, GO:0005515)
- Q3V4R7: enables, IPI with UniProtKB:Q980R2 PMID:27882920; enables, IPI with UniProtKB:Q58445 PMID:27882920
